Disseminated neuroblastoma
Homo sapiens, DisGeNET, all sources

UMLS: C0278694
Class: Neoplastic Process

Score 0.1 to 0.3 (1):
- MYCN (MYCN proto-oncogene, bHLH transcription factor)

Score below 0.1, mostly text-mined (55):
- TH (tyrosine hydroxylase)
- IL10 (interleukin 10)
- MDM2 (MDM2 proto-oncogene)
- NBL1 (NBL1, DAN family BMP antagonist)
- AKR1B1 (aldo-keto reductase family 1 member B)
- ARG1 (arginase 1)
- ATRX (ATRX chromatin remodeler)
- CCND1 (cyclin D1)
- BCL2 (BCL2 apoptosis regulator)
- CAPZA1 (capping actin protein of muscle Z-line subunit alpha 1)
- CASP8 (caspase 8)
- CD34 (CD34 molecule)
- CD44 (CD44 molecule (IN blood group))
- DCC (DCC netrin 1 receptor)
- DCX (doublecortin)
- DDC (dopa decarboxylase)
- ATN1 (atrophin 1)
- LPAR1 (lysophosphatidic acid receptor 1)
- ELAVL4 (ELAV like RNA binding protein 4)
- VEGFD (vascular endothelial growth factor D)
- GZMB (granzyme B)
- HK2 (hexokinase 2)
- IL2 (interleukin 2)
- IL6 (interleukin 6)
- L1CAM (L1 cell adhesion molecule)
- MCL1 (MCL1 apoptosis regulator, BCL2 family member)
- KMT2A (lysine methyltransferase 2A)
- NF1 (neurofibromin 1)
- NME1 (NME/NM23 nucleoside diphosphate kinase 1)
- NPY (neuropeptide Y)
- NPTX2 (neuronal pentraxin 2)
- PHB1 (prohibitin 1)
- PPP1R1A (protein phosphatase 1 regulatory inhibitor subunit 1A)
- PPT1 (palmitoyl-protein thioesterase 1)
- PROX1 (prospero homeobox 1)
- PTPN11 (protein tyrosine phosphatase non-receptor type 11)
- SST (somatostatin)
- TAC1 (tachykinin precursor 1)
- VEGFA (vascular endothelial growth factor A)
- ST8SIA2 (ST8 alpha-N-acetyl-neuraminide alpha-2,8-sialyltransferase 2)
- STC2 (stanniocalcin 2)
- CD163 (CD163 molecule)
- EFS (embryonal Fyn-associated substrate)
- PAICS (phosphoribosylaminoimidazole carboxylase and phosphoribosylaminoimidazolesuccinocarboxamide synthase)
- MTHFD2 (methylenetetrahydrofolate dehydrogenase (NADP+ dependent) 2, methenyltetrahydrofolate cyclohydrolase)
- PYCARD (PYD and CARD domain containing)
- IL22 (interleukin 22)
- FOXP3 (forkhead box P3)
- PCDHB@ (protocadherin beta cluster)
- CHPT1 (choline phosphotransferase 1)
- IL21 (interleukin 21)
- TINAGL1 (tubulointerstitial nephritis antigen like 1)
- DHDDS (dehydrodolichyl diphosphate synthase subunit)
- GPC2 (glypican 2)
- MICOS10-NBL1 (MICOS10-NBL1 readthrough)
